# xenobiotic transmembrane transport (GO:0006855)

Organism: Homo sapiens
Source: miEAA, GO Annotations indirect mature

microRNAs (289):
hsa-let-7a-3p hsa-let-7b-3p hsa-let-7f-1-3p hsa-miR-1-3p hsa-miR-100-5p hsa-miR-105-5p hsa-miR-106a-3p hsa-miR-1185-1-3p hsa-miR-1185-2-3p hsa-miR-1199-3p hsa-miR-122-3p hsa-miR-1224-3p hsa-miR-1226-5p hsa-miR-1229-3p hsa-miR-122b-5p hsa-miR-124-3p hsa-miR-1249-5p hsa-miR-1251-3p hsa-miR-125b-5p hsa-miR-1266-3p hsa-miR-127-3p hsa-miR-1273h-3p hsa-miR-1277-5p hsa-miR-128-3p hsa-miR-1281
hsa-miR-129-5p hsa-miR-1304-5p hsa-miR-130a-3p hsa-miR-130b-3p hsa-miR-1321 hsa-miR-1324 hsa-miR-1343-5p hsa-miR-136-5p hsa-miR-138-2-3p hsa-miR-140-3p hsa-miR-149-3p hsa-miR-1538 hsa-miR-155-5p hsa-miR-15a-5p hsa-miR-15b-5p hsa-miR-16-5p hsa-miR-181a-5p hsa-miR-181b-5p hsa-miR-181c-5p hsa-miR-181d-5p hsa-miR-182-3p hsa-miR-1827 hsa-miR-185-3p hsa-miR-185-5p hsa-miR-186-5p
hsa-miR-188-5p hsa-miR-190a-3p hsa-miR-1910-3p hsa-miR-1910-5p hsa-miR-1914-3p hsa-miR-192-5p hsa-miR-193a-3p hsa-miR-193b-3p hsa-miR-193b-5p hsa-miR-195-5p hsa-miR-196a-3p hsa-miR-197-3p hsa-miR-1976 hsa-miR-202-5p hsa-miR-208a-5p hsa-miR-208b-5p hsa-miR-20a-5p hsa-miR-215-3p hsa-miR-215-5p hsa-miR-23b-3p hsa-miR-2467-3p hsa-miR-2682-5p hsa-miR-26a-5p hsa-miR-26b-5p hsa-miR-27a-3p
hsa-miR-28-3p hsa-miR-29a-3p hsa-miR-29b-3p hsa-miR-29c-3p hsa-miR-300 hsa-miR-301a-3p hsa-miR-301b-3p hsa-miR-302c-3p hsa-miR-3065-3p hsa-miR-3074-5p hsa-miR-3121-5p hsa-miR-3126-5p hsa-miR-3144-3p hsa-miR-3150a-3p hsa-miR-3150b-3p hsa-miR-3152-3p hsa-miR-3166 hsa-miR-3170 hsa-miR-3175 hsa-miR-3184-5p hsa-miR-32-3p hsa-miR-324-5p hsa-miR-328-5p hsa-miR-335-5p hsa-miR-33a-5p
hsa-miR-34b-5p hsa-miR-3612 hsa-miR-3613-3p hsa-miR-3622a-3p hsa-miR-3622b-3p hsa-miR-3666 hsa-miR-3671 hsa-miR-3688-3p hsa-miR-3688-5p hsa-miR-3692-3p hsa-miR-3713 hsa-miR-3714 hsa-miR-381-3p hsa-miR-383-5p hsa-miR-3924 hsa-miR-3936 hsa-miR-409-5p hsa-miR-423-5p hsa-miR-424-5p hsa-miR-4254 hsa-miR-4262 hsa-miR-4270 hsa-miR-4279 hsa-miR-4281 hsa-miR-4282
hsa-miR-4295 hsa-miR-4306 hsa-miR-4307 hsa-miR-4308 hsa-miR-4323 hsa-miR-4422 hsa-miR-4433a-3p hsa-miR-4433b-3p hsa-miR-4441 hsa-miR-4449 hsa-miR-4450 hsa-miR-4473 hsa-miR-4480 hsa-miR-4481 hsa-miR-4485-5p hsa-miR-4492 hsa-miR-4498 hsa-miR-449b-3p hsa-miR-449c-5p hsa-miR-450b-5p hsa-miR-4510 hsa-miR-4514 hsa-miR-4524b-3p hsa-miR-454-3p hsa-miR-4644
hsa-miR-4666a-3p hsa-miR-4667-3p hsa-miR-4668-5p hsa-miR-4671-3p hsa-miR-4675 hsa-miR-4688 hsa-miR-4692 hsa-miR-4693-3p hsa-miR-4695-5p hsa-miR-4696 hsa-miR-4700-3p hsa-miR-4705 hsa-miR-4716-5p hsa-miR-4719 hsa-miR-4722-3p hsa-miR-4722-5p hsa-miR-4728-5p hsa-miR-4735-5p hsa-miR-4739 hsa-miR-4741 hsa-miR-4743-3p hsa-miR-4743-5p hsa-miR-4745-3p hsa-miR-4745-5p hsa-miR-4756-5p
hsa-miR-4758-3p hsa-miR-4771 hsa-miR-4773 hsa-miR-4775 hsa-miR-4781-3p hsa-miR-4784 hsa-miR-4799-5p hsa-miR-484 hsa-miR-486-3p hsa-miR-490-3p hsa-miR-491-5p hsa-miR-497-5p hsa-miR-499b-5p hsa-miR-5001-5p hsa-miR-5011-3p hsa-miR-5011-5p hsa-miR-503-3p hsa-miR-512-3p hsa-miR-5194 hsa-miR-519a-3p hsa-miR-519b-3p hsa-miR-519c-3p hsa-miR-520f-3p hsa-miR-545-3p hsa-miR-548ac
hsa-miR-548an hsa-miR-548as-3p hsa-miR-548av-3p hsa-miR-548bb-3p hsa-miR-548d-3p hsa-miR-548e-5p hsa-miR-548g-3p hsa-miR-548h-3p hsa-miR-548l hsa-miR-548n hsa-miR-548z hsa-miR-5694 hsa-miR-590-3p hsa-miR-607 hsa-miR-6077 hsa-miR-610 hsa-miR-6127 hsa-miR-6129 hsa-miR-6130 hsa-miR-6133 hsa-miR-634 hsa-miR-650 hsa-miR-6504-3p hsa-miR-6510-5p hsa-miR-6511a-5p
hsa-miR-656-3p hsa-miR-6720-3p hsa-miR-6721-5p hsa-miR-6727-3p hsa-miR-6731-5p hsa-miR-6734-5p hsa-miR-6738-5p hsa-miR-6743-5p hsa-miR-6747-3p hsa-miR-6754-5p hsa-miR-6758-5p hsa-miR-676-3p hsa-miR-6763-5p hsa-miR-6773-3p hsa-miR-6778-3p hsa-miR-6782-3p hsa-miR-6785-5p hsa-miR-6793-3p hsa-miR-6797-5p hsa-miR-6805-5p hsa-miR-6807-5p hsa-miR-6808-5p hsa-miR-6820-5p hsa-miR-6825-5p hsa-miR-6832-5p
hsa-miR-6834-5p hsa-miR-6838-5p hsa-miR-6846-5p hsa-miR-6848-5p hsa-miR-6855-5p hsa-miR-6856-5p hsa-miR-6857-5p hsa-miR-6873-5p hsa-miR-6875-5p hsa-miR-6883-5p hsa-miR-6888-3p hsa-miR-6890-5p hsa-miR-6893-5p hsa-miR-7-1-3p hsa-miR-7-2-3p hsa-miR-7-5p hsa-miR-7106-5p hsa-miR-7151-3p hsa-miR-7152-5p hsa-miR-762 hsa-miR-765 hsa-miR-766-3p hsa-miR-7705 hsa-miR-7845-5p hsa-miR-7853-5p
hsa-miR-8064 hsa-miR-8085 hsa-miR-873-3p hsa-miR-877-5p hsa-miR-92a-3p hsa-miR-92b-3p hsa-miR-93-5p hsa-miR-935 hsa-miR-939-5p hsa-miR-940 hsa-miR-98-3p hsa-miR-98-5p hsa-miR-99a-5p hsa-miR-99b-5p
